Gene list: rs1 goes on
Species: Homo sapiens
Database: Enrichr library Enrichr Users Contributed Lists 2020
Set type: gene lists contributed by users
Resource: https://maayanlab.cloud/Enrichr

Genes (87):
- CHEK1 (checkpoint kinase 1)
- PTTG2 (pituitary tumor-transforming 2)
- KIF2A (kinesin family member 2A)
- PTTG3P (pituitary tumor-transforming 3, pseudogene)
- AURKA (aurora kinase A)
- DTL (denticleless E3 ubiquitin protein ligase adapter)
- SKA3 (spindle and kinetochore associated complex subunit 3)
- CDC6 (cell division cycle 6)
- CEP55 (centrosomal protein 55)
- EXO1 (exonuclease 1)
- STIL (STIL centriolar assembly protein)
- CENPE (centromere protein E)
- KPNA2 (karyopherin subunit alpha 2)
- CDC25A (cell division cycle 25A)
- SKA1 (spindle and kinetochore associated complex subunit 1)
- CENPN (centromere protein N)
- ORC1 (origin recognition complex subunit 1)
- CDC20 (cell division cycle 20)
- TNNC1 (troponin C1, slow skeletal and cardiac type)
- DEPDC1B (DEP domain containing 1B)
- CDK1 (cyclin dependent kinase 1)
- CENPF (centromere protein F)
- MCM10 (minichromosome maintenance 10 replication initiation factor)
- CCNB1 (cyclin B1)
- KIF18B (kinesin family member 18B)
- CDCA2 (cell division cycle associated 2)
- ASPM (assembly factor for spindle microtubules)
- CCNF (cyclin F)
- FOXM1 (forkhead box M1)
- KIF23 (kinesin family member 23)
- DLGAP5 (DLG associated protein 5)
- GTSE1 (G2 and S-phase expressed 1)
- KIF11 (kinesin family member 11)
- PARPBP (PARP1 binding protein)
- PTTG1 (PTTG1 regulator of sister chromatid separation, securin)
- ERCC6L (ERCC excision repair 6 like DNA helicase)
- NCAPG (non-SMC condensin I complex subunit G)
- CENPI (centromere protein I)
- TOP2A (DNA topoisomerase II alpha)
- SACK1D (scaffolding CK1 anchoring protein D)
- TK1 (thymidine kinase 1)
- PRC1 (protein regulator of cytokinesis 1)
- MKI67 (marker of proliferation Ki-67)
- TPX2 (TPX2 microtubule nucleation factor)
- CKS2 (CDC28 protein kinase regulatory subunit 2)
- BUB1B (BUB1 mitotic checkpoint serine/threonine kinase B)
- SMC4 (structural maintenance of chromosomes 4)
- NUF2 (NUF2 component of NDC80 kinetochore complex)
- KIF4B (kinesin family member 4B)
- HELLS (helicase, lymphoid specific)
- KIF2C (kinesin family member 2C)
- BLM (BLM RecQ like helicase)
- ASF1B (anti-silencing function 1B histone chaperone)
- ECT2 (epithelial cell transforming 2)
- HMMR (hyaluronan mediated motility receptor)
- KIF15 (kinesin family member 15)
- NCAPH (non-SMC condensin I complex subunit H)
- DEPDC1 (DEP domain containing 1)
- RAD51AP1 (RAD51 associated protein 1)
- SPC25 (SPC25 component of NDC80 kinetochore complex)
- NDEL1 (nudE neurodevelopment protein 1 like 1)
- CKAP2L (cytoskeleton associated protein 2L)
- TTK (TTK protein kinase)
- KIF14 (kinesin family member 14)
- TICRR (TOPBP1 interacting checkpoint and replication regulator)
- MELK (maternal embryonic leucine zipper kinase)
- TROAP (trophinin associated protein)
- MAD2L1 (mitotic arrest deficient 2 like 1)
- KIF18A (kinesin family member 18A)
- PBK (PDZ binding kinase)
- TRIP13 (thyroid hormone receptor interactor 13)
- CCNB2 (cyclin B2)
- NEK2 (NIMA related kinase 2)
- CCNA2 (cyclin A2)
- CDC25C (cell division cycle 25C)
- TUBG1 (tubulin gamma 1)
- KIF20A (kinesin family member 20A)
- KIF4A (kinesin family member 4A)
- BUB1 (BUB1 mitotic checkpoint serine/threonine kinase)
- CDT1 (chromatin licensing and DNA replication factor 1)
- OIP5 (Opa interacting protein 5)
- CDCA5 (cell division cycle associated 5)
- NDC80 (NDC80 kinetochore complex component)
- PLK1 (polo like kinase 1)
- CDKN3 (cyclin dependent kinase inhibitor 3)
- BIRC5 (baculoviral IAP repeat containing 5)
- RRM2 (ribonucleotide reductase regulatory subunit M2)
